Kinase: RPS6KC1 (ribosomal protein S6 kinase C1)
Species: Homo sapiens
Database: KEA3, STRING library
Content: functional partners from STRING

Associated proteins (321):
EIF4EBP2, EEA1, TRIO, YME1L1, CDC42SE1, ZFYVE16, RUFY3, MAPKAP1, SNX12, RUNDC3B, CSNK2A2, TTK, DNHD1, RUNDC3A, VIM, TMEM63A, CDC6, SNX25, TXK, TSSK4, EIF4B, TRPS1, KDM2B, WDFY2, RBSN,
PROX1, SNX18, PLP1, VPS26B, TGFBR2, DMXL2, MAPK11, C19orf12, RBL2, PHC1, GNAS, CAMK1, UBE2I, FHL2, SGK1, RSL1D1, DNAH5, PIK3CD, MTMR6, PTPN2, ENTHD1, GRID2, VPS26A, MSL1, ZFYVE26,
SGK3, BORCS5, MSL2, RIPK3, SMARCA4, CSNK2A1, PORCN, ANKRD11, NEK6, MAPK12, PRKAA1, GNA14, RSRC2, GRM8, FBXO5, NRBP2, SPAST, MRPL20, VPS4B, EIPR1, LMNTD2, PKN1, PRDX3, RPLP1, AAR2,
NPR1, PHC2, PBK, PRKAA2, CIT, PASK, MTMR8, UBR1, MRPS26, RER1, ATP2B3, TOMM40L, TRRAP, PCSK2, SLC27A3, WDFY3, TBCE, RUFY1, ANXA10, OPALIN, MAP3K21, PIK3C2G, ANXA3, TTLL5, MOBP,
TRIM36, PDIK1L, GNA11, LRIG1, GNA13, ARHGAP22, SMARCA2, TTBK2, COPB2, SPEG, PIK3C2A, GNAQ, PPP1R10, TTBK1, DMXL1, BMX, PAN2, ANXA1, UBR2, VDR, EIF4EBP3, SLF1, RUBCN, BTK, ANXA9,
TSC1, WDFY1, RPS6KA4, MAP4K3, MRPL44, NEK7, AGO3, SNX27, RPS6KB2, SPHK1, CTNND2, PIK3CA, SNX13, SNX29, IDNK, RPS6, CAMK4, SNX5, AGPAT4, NISCH, PIK3C2B, ANXA4, LMNTD1, RABEP1, GNAT2,
BRD2, MAP3K7CL, STK39, PPP1R8, RUFY2, LMNB2, MAPK1, FOXP4, SH3PXD2A, S100B, ERMN, ATP2B4, INSRR, RPS6KA2, MTOR, ANKFY1, EXOC5, A1BG-AS1, MAPK4, PIKFYVE, HIBCH, SH3PXD2B, LMNB1, MST1R, VPS39,
TTC27, ZNF761, TMEM63C, RPL37, PHC3, EPHA6, ANXA13, MPPED1, AKR1C4, INHBA, ZNF341, RBM15, ANXA7, GNA15, PDPK1, ANXA8, MAPK6, PRKCE, ESS2, ANXA2, ANXA11, C1orf146, GNAI2, SNX17, ACY1,
GNA12, GNAI3, S100A3, BMPR1B, AGPAT5, RPAP1, DYRK2, PIK3C3, FGD1, HRAS, LMNA, CDIN1, ARID1A, AGO4, SNX6, SMARCE1, PWWP3B, ZFYVE9, EIF4E, MAPK3, MRPL48, WDFY4, DENND6A, C12orf57, GNAZ,
GNAI1, AGO2, AKTIP, MTMR7, KMO, RABEP2, GNAT1, SNX9, OXSR1, ANXA6, ELP3, PHKA2, EIF6, SNX33, RNASEH2B, CSNK2A3, S100P, CDK20, TRAPPC9, RAB38, VPS13B, SNX14, SNX1, MTRF1, SNX2,
MAGED2, GNAO1, VPS28, AKT2, PBX2, RASD1, LRRC47, PAK4, TMEM266, CAMK1D, RBM5, DUSP12, MAPK14, MAPK13, AKAP14, MAPK15, KALRN, DNAH8, GNAL, EIF5B, FARS2, RPS16, EPHA3, TMEM47, CDK10,
ARID4A, RPS6KA6, ANXA5, TMEM63B, GNAT3, FGD3, CDCA2, ARID4B, CDK13, VPS4A, EIF5A2, RBL1, VPS52, FGD4, MRPL34, RPS27L, PTPN21, TTLL10, CCDC40, STK11IP, TRAPPC8, RIBC2, LRRK2, SNX31, UBE2G1,
IRF4, RICTOR, SF3B1, SCYL2, PPIL1, EPHA5, BAZ1A, RPS2, DES, TESK2, AGO1, CHMP5, ANXA8L1, NUDCD1, GPKOW, MAPK7, PCGF6, SPAG5, ARAF, RPGR, OMG
